Organism: Xenopus tropicalis
Source: Alliance of Genome Resources disease annotations
Evidence codes: IEA electronic annotation

Associated genes (121):
- acvr1 (activin A receptor type 1): marker via orthology, IEA based on Acvr1 (Rno)
- agt (angiotensinogen): implicated via orthology, IEA based on AGT (Hsa)
- agtr1 (angiotensin II receptor type 1): marker via orthology, IEA based on Agtr1a (Rno) | implicated via orthology, IEA based on AGTR1 (Hsa)
- azgp1 (provisional) (alpha-2-glycoprotein 1, zinc-binding (provisional)): implicated via orthology, IEA based on HFE (Hsa)
- b2m (beta-2-microglobulin): marker via orthology, IEA based on B2M (Hsa)
- cbl (Cbl proto-oncogene, E3 ubiquitin protein ligase): marker via orthology, IEA based on Cbl (Rno)
- ccn2 (cellular communication network factor 2): marker via orthology, IEA based on Ccn2 (Rno)
- ccna2 (cyclin A2): marker via orthology, IEA based on Ccna2 (Rno)
- cd14 (CD14 molecule): implicated via orthology, IEA based on CD14 (Hsa)
- cd40lg (CD40 ligand (TNF superfamily, member 5, hyper-IgM syndrome)): marker via orthology, IEA based on CD40LG (Hsa)
- cd63 (CD63 molecule): marker via orthology, IEA based on CD63 (Hsa)
- cetp (cholesteryl ester transfer protein): implicated via orthology, IEA based on CETP (Hsa)
- cflar (CASP8 and FADD like apoptosis regulator): marker via orthology, IEA based on Cflar (Rno)
- csf1r (colony stimulating factor 1 receptor): marker via orthology, IEA based on Csf1r (Rno)
- csf3 (colony stimulating factor 3): marker via orthology, IEA based on Csf3 (Rno)
- ctss (cathepsin S): marker via orthology, IEA based on CTSS (Hsa)
- dusp1 (dual specificity phosphatase 1): marker via orthology, IEA based on Dusp1 (Rno)
- fgb (fibrinogen beta chain): implicated via orthology, IEA based on FGB (Hsa)
- foxo3 (forkhead box O3): marker via orthology, IEA based on Foxo3 (Rno)
- gc (group-specific component (vitamin D binding protein)): marker via orthology, IEA based on Gc (Rno)
- gnb3 (guanine nucleotide binding protein (G protein), beta polypeptide 3): implicated via orthology, IEA based on GNB3 (Hsa)
- hdac4 (histone deacetylase 4): marker via orthology, IEA based on Hdac4 (Rno)
- hey1 (hes related family bHLH transcription factor with YRPW motif 1): marker via orthology, IEA based on Hey1 (Rno)
- hey2 (hes related family bHLH transcription factor with YRPW motif 2): marker via orthology, IEA based on Hey2 (Rno)
- hgf (hepatocyte growth factor): marker via orthology, IEA based on HGF (Hsa)
- hspd1 (heat shock protein family D (Hsp60) member 1): marker via orthology, IEA based on HSPD1 (Hsa)
- hspg2 (heparan sulfate proteoglycan 2): marker via orthology, IEA based on HSPG2 (Hsa)
- igf1 (insulin like growth factor 1): marker via orthology, IEA based on IGF1 (Hsa)
- igf1r (insulin like growth factor 1 receptor): marker via orthology, IEA based on Igf1r (Rno)
- il10 (interleukin 10): marker via orthology, IEA based on IL10 (Hsa)
- il18 (interleukin 18 gene 1): implicated via orthology, IEA based on Il18 (Rno)
- itgav (integrin subunit alpha V): marker via orthology, IEA based on Itgav (Rno)
- itgb3 (integrin subunit beta 3): marker via orthology, IEA based on Itgb3 (Rno)
- jag1 (jagged 1): marker via orthology, IEA based on Jag1 (Rno)
- klf4 (KLF transcription factor 4): implicated via orthology, IEA based on Klf4 (Rno)
- LOC100489735 (matrix metalloproteinase-18): marker via orthology, IEA based on Mmp3 (Rno) | implicated via orthology, IEA based on MMP8 (Hsa)
- LOC100490385 (glutathione S-transferase P 1): implicated via orthology, IEA based on GSTP1 (Hsa)
- LOC100490728 (major histocompatibility complex class I-related gene protein-like): implicated via orthology, IEA based on HFE (Hsa)
- LOC100491214 (matrix metalloproteinase-18): marker via orthology, IEA based on Mmp3 (Rno)
- LOC100491547 (matrix metalloproteinase-18): implicated via orthology, IEA based on MMP8 (Hsa) | marker via orthology, IEA based on Mmp3 (Rno)
- LOC100494743 (intercellular adhesion molecule 5): marker via orthology, IEA based on Icam1 (Rno)
- LOC100494903 (intercellular adhesion molecule 5): marker via orthology, IEA based on Icam1 (Rno)
- LOC100496716 (interleukin-18): implicated via orthology, IEA based on Il18 (Rno)
- LOC100497196 (prolactin): implicated via orthology, IEA based on PRL (Hsa)
- LOC100498019 (prolactin): implicated via orthology, IEA based on PRL (Hsa)
- LOC101730710 (glutathione S-transferase P 1): implicated via orthology, IEA based on GSTP1 (Hsa)
- LOC108644500 (intercellular adhesion molecule 3): marker via orthology, IEA based on Icam1 (Rno)
- lta (lymphotoxin alpha): implicated via orthology, IEA based on LTA (Hsa)
- ltb4r (leukotriene B4 receptor): implicated via orthology, IEA based on Ltb4r (Rno)
- lum (lumican): implicated via orthology, IEA based on LUM (Hsa)
- mhc1-uaa (major histocompatibility complex, class I, UA alpha chain): implicated via orthology, IEA based on HFE (Hsa)
- mhc1-uba1.2 (major histocompatibility complex, class 1, UB alpha chain, subfamily 1, member 2): implicated via orthology, IEA based on HFE (Hsa)
- mhc1-uba12 (major histocompatibility complex, class 1, UB alpha chain, subfamily 12): implicated via orthology, IEA based on HFE (Hsa)
- mhc1-uba13 (major histocompatibility complex, class 1, UB alpha chain, subfamily 13, member 1): implicated via orthology, IEA based on HFE (Hsa)
- mhc1-uba13.2 (major histocompatibility complex, class 1, UB alpha chain, subfamily 13, member 2): implicated via orthology, IEA based on HFE (Hsa)
- mhc1-uba13.3 (major histocompatibility complex, class 1, UB alpha chain, subfamily 13, member 3): implicated via orthology, IEA based on HFE (Hsa)
- mhc1-uba13.4 (major histocompatibility complex, class 1, UB alpha chain, subfamily 13, member 4): implicated via orthology, IEA based on HFE (Hsa)
- mhc1-uba14 (major histocompatibility complex, class 1, UB alpha chain, subfamily 14): implicated via orthology, IEA based on HFE (Hsa)
- mhc1-uba15 (major histocompatibility complex, class 1, UB alpha chain, subfamily 15): implicated via orthology, IEA based on HFE (Hsa)
- mhc1-uba16 (major histocompatibility complex, class 1, UB alpha chain, subfamily 16, member 1): implicated via orthology, IEA based on HFE (Hsa)
- mhc1-uba16.2 (major histocompatibility complex, class 1, UB alpha chain, subfamily 16 member 2): implicated via orthology, IEA based on HFE (Hsa)
- mhc1-uba16.3 (major histocompatibility complex, class 1, UB alpha chain, subfamily 16, member 3): implicated via orthology, IEA based on HFE (Hsa)
- mhc1-uba2.2 (major histocompatibility complex, class 1, UB alpha chain, subfamily 2, member 2): implicated via orthology, IEA based on HFE (Hsa)
- mhc1-uba4 (major histocompatibility complex, class 1, UB alpha chain, subfamily 4): implicated via orthology, IEA based on HFE (Hsa)
- mhc1-uba5 (major histocompatibility complex, class 1, UB alpha chain, subfamily 5): implicated via orthology, IEA based on HFE (Hsa)
- mhc1-uba6 (major histocompatibility complex, class 1, UB alpha chain, subfamily 6, member 1): implicated via orthology, IEA based on HFE (Hsa)
- mhc1-uba7.2 (major histocompatibility complex, class 1, UB alpha chain, subfamily 7, member 2): implicated via orthology, IEA based on HFE (Hsa)
- mhc1-uba7.3 (major histocompatibility complex, class 1, UB alpha chain, subfamily 7, member 3): implicated via orthology, IEA based on HFE (Hsa)
- mhc1-uba7.4 (major histocompatibility complex, class 1, UB alpha chain, subfamily 7, member 4): implicated via orthology, IEA based on HFE (Hsa)
- mhc1-uba7.5 (major histocompatibility complex, class 1, UB alpha chain, subfamily 7, member 5): implicated via orthology, IEA based on HFE (Hsa)
- mhc1-uba7.6 (major histocompatibility complex, class 1, UB alpha chain, subfamily 7, member 6): implicated via orthology, IEA based on HFE (Hsa)
- mhc1-uca (major histocompatibility complex, class 1, UC alpha chain): implicated via orthology, IEA based on HFE (Hsa)
- mhc1-uda (major histocompatibility complex, class 1, UD alpha chain): implicated via orthology, IEA based on HFE (Hsa)
- mmp1 (matrix metallopeptidase 1): implicated via orthology, IEA based on MMP1 (Hsa); IEA based on MMP8 (Hsa)
- mmp2 (matrix metallopeptidase 2): implicated via orthology, IEA based on MMP2 (Hsa) | marker via orthology, IEA based on Mmp2 (Rno)
- mmp9.2 (matrix metallopeptidase 9 gene 2): marker via orthology, IEA based on Mmp9 (Rno) | implicated via orthology, IEA based on MMP9 (Hsa)
- mr1l (major histocompatibility complex, class I-related like): implicated via orthology, IEA based on HFE (Hsa)
- myc (MYC proto-oncogene, bHLH transcription factor): marker via orthology, IEA based on Myc (Rno)
- myh9 (myosin heavy chain 9): marker via orthology, IEA based on Myh9 (Rno)
- nampt (nicotinamide phosphoribosyltransferase): marker via orthology, IEA based on NAMPT (Hsa)
- nos3 (nitric oxide synthase 3): marker via orthology, IEA based on Nos3 (Rno)
- notch1 (notch 1 receptor): marker via orthology, IEA based on Notch1 (Rno)
- notch2 (notch 2): marker via orthology, IEA based on Notch2 (Rno)
- notch3 (notch 3): marker via orthology, IEA based on Notch3 (Rno)
- pappa (pappalysin 1): marker via orthology, IEA based on PAPPA (Hsa)
- parp1 (poly(ADP-ribose) polymerase 1): marker via orthology, IEA based on Parp1 (Rno)
- pcsk5 (proprotein convertase subtilisin/kexin type 5): marker via orthology, IEA based on Pcsk5 (Rno)
- pdgfd (platelet derived growth factor D): marker via orthology, IEA based on Pdgfd (Rno)
- pla2g7 (phospholipase A2 group VII): marker via orthology, IEA based on PLA2G7 (Hsa)
- plat (plasminogen activator, tissue): marker via orthology, IEA based on Plat (Rno)
- postn (periostin, osteoblast specific factor): marker via orthology, IEA based on Postn (Rno)
- pparg (peroxisome proliferator activated receptor gamma): implicated via orthology, IEA based on PPARG (Hsa)
- ppargc1a (PPARG coactivator 1 alpha): implicated via orthology, IEA based on Ppargc1a (Rno)
- prl (prolactin, gene 1): implicated via orthology, IEA based on PRL (Hsa)
- prl.2 (prolactin, gene 2): implicated via orthology, IEA based on PRL (Hsa)
- ptgds (prostaglandin D2 synthase): implicated via orthology, IEA based on PTGDS (Hsa)
- ptgis (prostaglandin I2 (prostacyclin) synthase): implicated via orthology, IEA based on PTGIS (Hsa), Ptgis (Rno)
- ptpn1 (protein tyrosine phosphatase non-receptor type 1): marker via orthology, IEA based on Ptpn1 (Rno) | implicated via orthology, IEA based on Ptpn1 (Rno)
- ptpn11 (protein tyrosine phosphatase, non-receptor type 11): marker via orthology, IEA based on Ptpn11 (Rno)
- rangap1 (Ran GTPase activating protein 1): marker via orthology, IEA based on Rangap1 (Rno)
- robo1 (roundabout guidance receptor 1): marker via orthology, IEA based on Robo1 (Rno)
- selplg (selectin P ligand): implicated via orthology, IEA based on SELPLG (Hsa)
- serpine1 (serpin peptidase inhibitor, clade E (nexin, plasminogen activator inhibitor type 1), member 1): marker via orthology, IEA based on Serpine1 (Rno)
- serpinf1 (serpin peptidase inhibitor, clade F (alpha-2 antiplasmin, pigment epithelium derived factor), member 1): implicated via orthology, IEA based on SERPINF1 (Hsa)
- slit2 (slit guidance ligand 2): marker via orthology, IEA based on Slit2 (Rno)
- smad3 (SMAD family member 3): marker via orthology, IEA based on Smad3 (Rno)
- sod2 (superoxide dismutase 2): implicated via orthology, IEA based on SOD2 (Hsa)
- sp1 (Sp1 transcription factor): marker via orthology, IEA based on Sp1 (Rno)
- srebf2 (sterol regulatory element binding transcription factor 2): implicated via orthology, IEA based on SREBF2 (Hsa)
- tagln (transgelin): marker via orthology, IEA based on Tagln (Rno)
- tfpi2 (tissue factor pathway inhibitor 2): marker via orthology, IEA based on Tfpi2 (Rno)
- tgfb1 (transforming growth factor beta 1): marker via orthology, IEA based on TGFB1 (Hsa), Tgfb1 (Rno)
- tgfbr1 (transforming growth factor beta receptor I): marker via orthology, IEA based on Tgfbr1 (Rno)
- tgfbr2 (transforming growth factor beta receptor 2): marker via orthology, IEA based on Tgfbr2 (Rno)
- tnfrsf11b (tumor necrosis factor receptor superfamily member 11b): marker via orthology, IEA based on TNFRSF11B (Hsa)
- ucp2 (uncoupling protein 2 (mitochondrial, proton carrier)): implicated via orthology, IEA based on UCP2 (Hsa)
- uts2 (urotensin 2): marker via orthology, IEA based on UTS2 (Hsa)
- vcam1 (vascular cell adhesion molecule 1): marker via orthology, IEA based on VCAM1 (Hsa)
- vwf (von Willebrand factor): marker via orthology, IEA based on VWF (Hsa)
- xdh (xanthine dehydrogenase): implicated via orthology, IEA based on XDH (Hsa)
- xilr1 (Ig-like receptor 1): implicated via orthology, IEA based on GP6 (Hsa)

Further genes annotated to more specific terms (28):
- acta1 (actin, alpha 1, skeletal muscle)
- acta2 (actin alpha 2, smooth muscle)
- acta4 (actin alpha 4)
- actb (actin, beta)
- actc1 (actin, alpha, cardiac muscle 1)
- actg1 (actin gamma 1)
- ano1 (anoctamin 1, calcium activated chloride channel)
- cnp (2',3'-cyclic nucleotide 3' phosphodiesterase)
- f2 (coagulation factor II, thrombin)
- f3 (coagulation factor III (thromboplastin, tissue factor))
- fabp2 (fatty acid binding protein 2)
- gucy1a1 (guanylate cyclase 1 soluble subunit alpha 1)
- LOC100485927 (toll-like receptor 2 type-2)
- LOC100488960 (metallothionein)
- LOC100497748 (thrombomodulin)
- LOC101734387 (major histocompatibility complex class I-related gene protein-like)
- mfn2 (mitofusin 2)
- MGC75582 (MGC75582, possible similarity to act2)
- mhc1-uba13.5 (major histocompatibility complex, class 1, UB alpha chain, subfamily 13, member 5)
- mhc1-uba16.4 (major histocompatibility complex, class 1, UB alpha chain, subfamily 16, member 4)
- mhc1-uba2 (major histocompatibility complex, class 1, UB alpha chain, subfamily 2, member 1)
- mthfr (methylenetetrahydrofolate reductase (NAD(P)H))
- phactr1 (phosphatase and actin regulator 1)
- plg (plasminogen)
- rnf213 (ring finger protein 213)
- thbd (thrombomodulin)
- timp2 (TIMP metallopeptidase inhibitor 2)
- tlr2 (toll like receptor 2)

Disease: carotid artery disease
Pathological conditions involving the CAROTID ARTERIES, including the common, internal, and external carotid arteries. ATHEROSCLEROSIS and TRAUMA are relatively frequent causes of carotid artery pathology.
Identifier: DOID:3407
Synonyms: Carotid Arterial Disease; Carotid Arterial Diseases; carotid artery diseases; Carotid Artery Disorder; Carotid Artery Disorders; Carotid Atherosclerotic Disease
Parent terms: is a artery disease; is a cerebrovascular disease
Child terms with annotated genes: carotid stenosis (16); Moyamoya disease (43); carotid artery thrombosis (3)
